# large ribosomal subunit

Organism: Saccharomyces cerevisiae S288C
Source: Gene Ontology annotations
Aspect: cellular component
Evidence codes: IDA direct assay; IEA electronic annotation

The larger of the two subunits of a ribosome. Two sites on the ribosomal large subunit are involved in translation, namely the aminoacyl site (A site) and peptidyl site (P site).

Genes annotated directly (3):
- GCN2 (serine/threonine-protein kinase GCN2): part of, IDA PMID:2038314
- MTQ2 (S-adenosylmethionine-dependent methyltransferase): is active in, IDA PMID:33166396
- PUF6 (Puf6p): part of, IDA PMID:19806183

Genes annotated directly: part of, IEA (16):
- MRPL1 (mitochondrial 54S ribosomal protein uL1m MRPL1)
- MRPL10 (mitochondrial 54S ribosomal protein uL15m MRPL10)
- MRPL22 (mitochondrial 54S ribosomal protein uL22m MRPL22)
- MRPL32 (mitochondrial 54S ribosomal protein bL32m MRPL32)
- MRPL33 (mitochondrial 54S ribosomal protein uL30m MRPL33)
- MRPL38 (mitochondrial 54S ribosomal protein uL14m MRPL38)
- RML2 (mitochondrial 54S ribosomal protein uL2m RML2)
- RPL16A (60S ribosomal protein uL13 RPL16A)
- RPL16B (60S ribosomal protein uL13 RPL16B)
- RPL17A (60S ribosomal protein uL22 RPL17A)
- RPL17B (60S ribosomal protein uL22 RPL17B)
- RPL1A (60S ribosomal protein uL1 RPL1A)
- RPL1B (60S ribosomal protein uL1 RPL1B)
- RPL26A (60S ribosomal protein uL24 RPL26A)
- RPL26B (60S ribosomal protein uL24 RPL26B)
- RPL28 (60S ribosomal protein uL15 RPL28)

Further genes annotated to more specific terms (123):
IMG1, IMG2, LSG1, MHR1, MNP1, MRP20, MRP35, MRP49, MRP7, MRPL11, MRPL13, MRPL15, MRPL16, MRPL17, MRPL19, MRPL20, MRPL23, MRPL24, MRPL25, MRPL27, MRPL28, MRPL3, MRPL31, MRPL35, MRPL36,
MRPL37, MRPL39, MRPL4, MRPL40, MRPL44, MRPL49, MRPL50, MRPL51, MRPL6, MRPL7, MRPL8, MRPL9, MRX14, PTH4, RDN25-1, RDN25-2, RDN5-1, RDN5-2, RDN5-3, RDN5-4, RDN5-5, RDN5-6, RDN58-1, RDN58-2, RPL10,
RPL11A, RPL11B, RPL12A, RPL12B, RPL13A, RPL13B, RPL14A, RPL14B, RPL15A, RPL15B, RPL18A, RPL18B, RPL19A, RPL19B, RPL20A, RPL20B, RPL21A, RPL21B, RPL22A, RPL22B, RPL23A, RPL23B, RPL24A, RPL24B, RPL25,
RPL27A, RPL27B, RPL29, RPL2A, RPL2B, RPL3, RPL30, RPL31A, RPL31B, RPL32, RPL33A, RPL33B, RPL34A, RPL34B, RPL35A, RPL35B, RPL36A, RPL36B, RPL37A, RPL37B, RPL38, RPL39, RPL40A, RPL40B, RPL41A,
RPL41B, RPL42A, RPL42B, RPL43A, RPL43B, RPL4A, RPL4B, RPL5, RPL6A, RPL6B, RPL7A, RPL7B, RPL8A, RPL8B, RPL9A, RPL9B, RPP0, RPP1A, RPP1B, RPP2A, RPP2B, RTC6, YML6

Identifier: GO:0015934
Synonyms: ribosomal large subunit
Parent terms: is a ribosomal subunit
Child terms with annotated genes: organellar large ribosomal subunit (47); cytosolic large ribosomal subunit (92)
